Organism: Sus scrofa
Source: Gene Ontology annotations
Aspect: biological process
Evidence codes: IEA electronic annotation

Genes annotated directly: involved in, IEA (6):
WNT3A NFIB WNT7A KIF14 DISC1 SIX3

Further genes annotated to more specific terms (5):
AKNA, DCT, NUMB, NUMBL, PCM1

GO term: cell proliferation in forebrain
The creation of greater cell numbers in the forebrain due to cell division of progenitor cells.
Identifier: GO:0021846
Parent terms: is a neural precursor cell proliferation; part of forebrain development
Child terms with annotated genes: neuroblast division in subventricular zone (3); forebrain ventricular zone progenitor cell division (1); interkinetic nuclear migration (1)
